Organism: Homo sapiens
Source: miEAA, miRPathDB GO Cellular component mature

microRNAs (3):
hsa-miR-155-5p, hsa-miR-16-5p, hsa-miR-615-3p

microRNA set: eukaryotic translation initiation factor 3 complex
